Organism: Homo sapiens
Source: Harmonizome dataset WikiPathways Pathways 2024
Set type: pathway
Association: protein-pathway associations from curated pathways
Measurement: association by literature curation

Genes (89):
- CDK4 (cyclin dependent kinase 4)
- ARAF (A-Raf proto-oncogene, serine/threonine kinase)
- PLD1 (phospholipase D1)
- VEGFA (vascular endothelial growth factor A)
- AKT1 (AKT serine/threonine kinase 1)
- RAF1 (Raf-1 proto-oncogene, serine/threonine kinase)
- RALA (RAS like proto-oncogene A)
- GADD45G (growth arrest and DNA damage inducible gamma)
- RB1 (RB transcriptional corepressor 1)
- RALB (RAS like proto-oncogene B)
- RELA (RELA proto-oncogene, NF-kB subunit)
- EGFR (epidermal growth factor receptor)
- PAK6 (p21 (RAC1) activated kinase 6)
- PIK3R3 (phosphoinositide-3-kinase regulatory subunit 3)
- AKT3 (AKT serine/threonine kinase 3)
- SMAD2 (SMAD family member 2)
- POLK (DNA polymerase kappa)
- CDKN1A (cyclin dependent kinase inhibitor 1A)
- ARHGEF6 (Rac/Cdc42 guanine nucleotide exchange factor 6)
- MAPK8 (mitogen-activated protein kinase 8)
- CCND1 (cyclin D1)
- DUSP6 (dual specificity phosphatase 6)
- GADD45A (growth arrest and DNA damage inducible alpha)
- MAPK1 (mitogen-activated protein kinase 1)
- RIPK4 (receptor interacting serine/threonine kinase 4)
- RAC1 (Rac family small GTPase 1)
- CHUK (component of inhibitor of nuclear factor kappa B kinase complex)
- PAK1 (p21 (RAC1) activated kinase 1)
- IKBKG (inhibitor of nuclear factor kappa B kinase regulatory subunit gamma)
- RALBP1 (ralA binding protein 1)
- RPS6KB2 (ribosomal protein S6 kinase B2)
- PAK3 (p21 (RAC1) activated kinase 3)
- SMAD3 (SMAD family member 3)
- MAPK9 (mitogen-activated protein kinase 9)
- CDKN2A (cyclin dependent kinase inhibitor 2A)
- RALGDS (ral guanine nucleotide dissociation stimulator)
- AKT2 (AKT serine/threonine kinase 2)
- IKBKB (inhibitor of nuclear factor kappa B kinase subunit beta)
- CDC42 (cell division cycle 42)
- TGFB3 (transforming growth factor beta 3)
- MAP2K2 (mitogen-activated protein kinase kinase 2)
- GADD45B (growth arrest and DNA damage inducible beta)
- E2F1 (E2F transcription factor 1)
- E2F3 (E2F transcription factor 3)
- RAC2 (Rac family small GTPase 2)
- TGFBR1 (transforming growth factor beta receptor 1)
- RPS6KB1 (ribosomal protein S6 kinase B1)
- BRCA2 (BRCA2 DNA repair associated)
- TGFB2 (transforming growth factor beta 2)
- PIK3CB (phosphatidylinositol-4,5-bisphosphate 3-kinase catalytic subunit beta)
- MAPK3 (mitogen-activated protein kinase 3)
- PIK3CA (phosphatidylinositol-4,5-bisphosphate 3-kinase catalytic subunit alpha)
- BRAF (B-Raf proto-oncogene, serine/threonine kinase)
- JAK1 (Janus kinase 1)
- BAD (BCL2 associated agonist of cell death)
- MAPK10 (mitogen-activated protein kinase 10)
- TIAM1 (TIAM Rac1 associated GEF 1)
- E2F2 (E2F transcription factor 2)
- PIK3CD (phosphatidylinositol-4,5-bisphosphate 3-kinase catalytic subunit delta)
- BCL2L1 (BCL2 like 1)
- MAP2K1 (mitogen-activated protein kinase kinase 1)
- TP53 (tumor protein p53)
- RAC3 (Rac family small GTPase 3)
- TGFB1 (transforming growth factor beta 1)
- PIK3R2 (phosphoinositide-3-kinase regulatory subunit 2)
- BUB1B-PAK6 (BUB1B-PAK6 readthrough)
- KRAS (KRas proto-oncogene, GTPase)
- BAK1 (BCL2 antagonist/killer 1)
- PAK2 (p21 (RAC1) activated kinase 2)
- ERBB2 (erb-b2 receptor tyrosine kinase 2)
- TGFA (transforming growth factor alpha)
- PIK3R1 (phosphoinositide-3-kinase regulatory subunit 1)
- MTOR (mechanistic target of rapamycin kinase)
- TGFBR2 (transforming growth factor beta receptor 2)
- NFKB1 (nuclear factor kappa B subunit 1)
- DDB2 (damage specific DNA binding protein 2)
- PAK4 (p21 (RAC1) activated kinase 4)
- PRKCD (protein kinase C delta)
- STAT3 (signal transducer and activator of transcription 3)
- CDK6 (cyclin dependent kinase 6)
- RHOA (ras homolog family member A)
- CASP9 (caspase 9)
- SMAD4 (SMAD family member 4)
- EGF (epidermal growth factor)
- STAT1 (signal transducer and activator of transcription 1)
- RAD51 (RAD51 recombinase)
- BAX (BCL2 associated X, apoptosis regulator)
- PAK5 (p21 (RAC1) activated kinase 5)
- PEBP1 (phosphatidylethanolamine binding protein 1)

Set: Pancreatic adenocarcinoma pathway
Link: https://www.wikipathways.org/pathways/WP4263.html
